Organism: Homo sapiens
Source: Enrichr library Rummagene signatures
Set type: gene sets mined from supplementary tables of open-access papers
Resource: https://rummagene.com/

Labelled up (1215):
A2M, ABCA8, ABI3, ABI3BP, ABLIM3, ACAN, ACKR3, ACOT7, ACOT9, ACTB, ACTG1, ACTG2, ACVRL1, ADAM12, ADAM19, ADAM23, ADAM28, ADAM33, ADAMDEC1, ADAMTS1, ADAMTS10, ADAMTS12, ADAMTS3, ADAMTS4, ADAMTS6,
ADAMTS7, ADCY7, ADGRB2, ADGRE2, ADGRE5, ADGRF5, ADGRG6, ADGRL4, ADRA1D, AFAP1, AFAP1L1, AGTR1, AHNAK, AK3, AK5, AKAP12, ALB, ALDOB, ALOX5AP, ALPK2, AMD1, AMIGO2, ANGPT1, ANGPTL4, ANKRD1,
ANLN, ANO1, ANO4, ANO6, ANPEP, ANTXR1, ANTXR2, ANXA1, ANXA2, ANXA2P2, APBA2, APOBEC3B, APOBEC3D, APOBEC3F, APOBEC3G, APOBEC3H, APOOL, AR, ARAP2, ARAP3, ARHGAP11A, ARHGAP20, ARHGAP22, ARHGAP23, ARHGAP25,
ARHGAP31, ARHGDIB, ARHGEF19, ARHGEF2, ARHGEF6, ARSI, ASAP2, ASF1B, ASPM, ASPN, ATAD2, ATAD5, ATOH8, ATP10A, ATP11C, ATP8B1, ATP8B4, AURKA, AURKB, B4GALNT1, BARD1, BCAT1, BCL2, BCL2L12, BCL2L15,
BCL6B, BDNF, BGN, BICC1, BIRC5, BLM, BMAL2, BNC1, BNC2, BNIP2, BORA, BRCA2, BRIP1, BST2, BUB1, C1QA, C1QC, C2CD2, C3AR1, C6, CA12, CA9, CALCRL, CALD1, CALHM5,
CALU, CAMK4, CAPG, CAPN6, CAPN8, CAV1, CAV2, CAVIN1, CAVIN2, CAVIN3, CBR3, CCBE1, CCDC50, CCDC80, CCDC93, CCN1, CCN2, CCNA2, CCNB1, CCNB2, CCND1, CCNE1, CCNE2, CCNF, CCNJL,
CCR1, CD101, CD109, CD1D, CD209, CD248, CD300LB, CD34, CD38, CD4, CD44, CD53, CD84, CD86, CD9, CD93, CDC20, CDC25A, CDC25C, CDC42EP1, CDC45, CDC6, CDCA2, CDCA3, CDCA4,
CDCA5, CDCA7, CDCA7L, CDCA8, CDH11, CDH13, CDH2, CDH4, CDH5, CDK1, CDK15, CDK2, CDKN3, CDT1, CEACAM1, CEACAM21, CEACAM5, CEACAM6, CEACAM7, CEMIP, CENPE, CENPF, CENPH, CENPI, CENPK,
CENPL, CENPM, CENPN, CENPO, CENPU, CENPV, CENPW, CENPX, CEP128, CEP170, CEP55, CFH, CFL2, CFTR, CGAS, CHRM2, CHST15, CHST3, CHSY1, CHSY3, CILP, CIP2A, CKAP2, CKAP2L, CKS1B,
CKS2, CLCN5, CLEC10A, CLEC11A, CLEC14A, CLIC4, CLMP, CLPS, CLSPN, CMKLR1, CMKLR2, CNN1, CNN2, CNN3, COL12A1, COL13A1, COL15A1, COL16A1, COL1A1, COL1A2, COL4A1, COL4A2, COL4A5, COL5A1, COL5A2,
COL6A1, COL6A3, COL8A1, COL8A2, COLGALT1, COPZ2, CORIN, CORO1A, CORO1C, CPA1, CPA2, CPA4, CPAP, CPB1, CPLX2, CPNE2, CPNE7, CPS1, CPVL, CRACR2A, CREB3L1, CRIM1, CRISPLD2, CSF1R, CSF2RA,
CSF2RB, CSMD2, CSPG4, CSRP2, CTHRC1, CTNNAL1, CTPS1, CTRB1, CTRB2, CTRC, CTSC, CTSE, CXCL12, CXCR4, CYB5R2, CYBB, CYBRD1, CYGB, CYP26B1, CYSLTR1, CYTH3, DAAM2, DACT3, DBN1, DCBLD2,
DCLK1, DCN, DDIAS, DDIT4L, DDR2, DDX11, DDX11L8, DDX12P, DEPDC1, DEPDC1B, DEPDC7, DHFR, DHFR2, DIAPH3, DKK1, DKK3, DLC1, DLGAP5, DMBT1, DNMBP, DOCK11, DOCK2, DOCK5, DOK5, DPY19L1,
DRP2, DSCC1, DSEL, DSN1, DTL, DTYMK, DUSP1, DUSP14, DUSP2, E2F1, E2F2, E2F7, E2F8, EBF1, EBF2, EBF3, ECM1, ECM2, ECT2, EDN1, EDNRA, EEIG2, EFEMP2, EGF, EGFR,
EGLN3, EHD2, EHD4, ELK3, ELN, EME1, EMILIN1, EMP1, EMP3, ENAH, ENC1, ENG, EPHA2, EPHA3, EPHB4, EPS8, ERCC6L, ERG, ERP27, ESAM, ESCO2, ESM1, ESPL1, ETV4, EVC,
EXO1, EXT1, EXTL1, EZH2, F2R, F2RL2, F2RL3, FAM111A, FAM156A, FAM156B, FAM162B, FAM180A, FAM43A, FANCA, FANCB, FANCD2, FANCE, FANCI, FAR2, FBLN1, FBLN2, FBLN5, FBN1, FBN2, FBXL7,
FBXO5, FCER1G, FCGR2A, FCGR2B, FCGR2C, FCMR, FCRLB, FERMT2, FGD2, FGD5, FGF1, FGF2, FGF7, FGFRL1, FGG, FGL2, FHL1, FHL2, FHL3, FHOD1, FIBIN, FILIP1L, FJX1, FKBP10, FKBP14,
FLI1, FLNA, FLNC, FLT1, FMNL3, FMO3, FN1, FOSL1, FOSL2, FOXC2, FOXD1, FOXF1, FOXF2, FOXL1, FOXM1, FPR2, FPR3, FREM1, FRMD3, FRMD4A, FRMD6, FRRS1, FSCN1, FST, FSTL3,
FUOM, FZD2, FZD4, FZD7, FZD8, GABRA5, GABRE, GAL3ST4, GALK1, GALNT5, GALNT6, GAS6, GATA2, GATM, GBP1, GBP2, GBP3, GDF6, GFPT2, GFRA1, GGH, GIMAP4, GIMAP6, GINS1, GINS2,
GINS4, GJA1, GJC1, GLI1, GLI2, GLIPR1, GLRX, GMNN, GNB4, GNG11, GNPNAT1, GP2, GPAT2, GPC1, GPC4, GPNMB, GPR161, GPR65, GPR85, GPRC5B, GPSM2, GPX8, GREM1, GRHL2, GSDME,
GSTM1, GSTM5, GTSE1, GULP1, GYPC, H1-1, H1-3, H1-5, H2AC12, H2AC18, H2AC19, H2AC4, H2AC7, H2AC8, H2AX, H2BC11, H2BC13, H2BC5, H3C13, H3C14, H3C15, H3C2, H4C1, H4C11, H4C12,
H4C13, H4C14, H4C15, H4C16, H4C2, H4C3, H4C4, H4C5, H4C6, H4C8, H4C9, HAND2, HAPLN3, HAS2, HASPIN, HBEGF, HCLS1, HDAC7, HEG1, HELLS, HEPH, HEYL, HHIP, HHIPL1, HIC1,
HJURP, HK1, HK2, HLA-DRA, HMCN1, HMGA1, HMGA2, HMGB2, HMMR, HOXA2, HOXA5, HOXB2, HOXB5, HOXB7, HOXC4, HOXC6, HROB, HS3ST3A1, HSPB7, HSPB8, HSPG2, HTRA3, HUNK, IER5L, IFITM2,
IFITM3, IGF2BP1, IGFBP3, IGFBP4, IGFBP6, IKBIP, IKZF1, IL11, IL16, IL17RD, IL1RAP, IL21R, IL4R, IL6, IL7R, INHBA, INPP5A, INSYN2B, IQGAP3, IRAG1, ITGA11, ITGA2, ITGA4, ITGA5, ITGA9,
ITGB2, ITGB5, ITGB7, ITGBL1, ITLN1, ITLN2, ITPKB, JAG1, JAK3, JAML, JCAD, JPH2, KANK4, KBTBD8, KCNE3, KCNG1, KCNK2, KCNK6, KCNQ5, KCTD15, KCTD16, KCTD9, KDELR3, KDR, KIAA1755,
KIF11, KIF14, KIF15, KIF18A, KIF18B, KIF20A, KIF20B, KIF23, KIF24, KIF2C, KIF4A, KIF4B, KIF7, KIFC1, KIRREL1, KISS1, KIT, KITLG, KLF2, KLF6, KLK1, KMT5A, KNL1, KNSTRN, KNTC1,
KPNA2, KRT33A, KRT7, LAMA1, LAMA2, LAMA4, LAMB2, LATS2, LAYN, LBH, LBR, LCP2, LDHA, LGALS1, LGALS2, LGALS3, LHFPL2, LHFPL6, LIMA1, LIMS1, LIMS2, LMNB1, LMO4, LMOD1, LOX,
LOXL3, LPAR1, LPCAT2, LPXN, LRP1, LRP8, LRRC17, LRRC2, LRRC25, LRRC59, LRRC8E, LRRK1, LTBP1, LTBP2, LUM, LYPD1, LYPD6, LYZ, MAD2L1, MAP3K20, MATN3, MBOAT1, MCM10, MCM2, MCM4,
MCM5, MCM6, MCM7, MDFI, MEAK7, MEDAG, MEF2C, MEGF6, MELK, MET, METRNL, MEX3A, MFAP2, MFAP4, MFAP5, MFGE8, MFSD2A, MGLL, MGP, MGST1, MICA, MICAL2, MICB, MIER1, MKI67,
MLKL, MMP1, MMP10, MMP14, MMP17, MMP2, MMS22L, MN1, MNDA, MOB3B, MPEG1, MPP4, MRGPRF, MRPL49, MS4A6A, MS4A6E, MSC, MSN, MSRB3, MSX1, MT1X, MT2A, MTFR2, MTHFD2, MUC5AC,
MXRA8, MYBL1, MYBL2, MYCT1, MYL12A, MYL12B, MYL9, MYLK, MYO1F, MYO9B, MYOCD, MYOF, NAV3, NCAPG, NCAPG2, NCAPH, NCF1, NCF1B, NCF1C, NCF4, NCKAP1L, NDC80, NEDD4, NEIL3, NEK2,
NEK6, NEK7, NEMP1, NES, NETO2, NEURL1B, NEXN, NFATC1, NFIX, NIBAN1, NID1, NID2, NLN, NLRP10, NNMT, NOTCH2, NOTCH3, NOX4, NPAS1, NPR3, NPTX1, NQO1, NR2F1, NR5A2, NRIP3,
NRK, NRM, NRP2, NRXN3, NT5E, NTM, NTN4, NUDT1, NUF2, OAF, OIP5, OLFML1, OLFML2A, OLFML2B, OLFML3, ONECUT1, ORC1, ORC6, OSBPL3, OSBPL5, OSMR, OSR1, OXTR, P3H2, P4HA1,
P4HA3, PABPC4L, PADI2, PAG1, PAMR1, PARPBP, PBK, PCDH18, PCED1B, PCOLCE, PDCD1LG2, PDE1A, PDGFC, PDGFRB, PDIA2, PDK1, PDLIM3, PDLIM7, PEAR1, PECAM1, PFKP, PFN1, PGF, PGGHG, PGM2,
PGM2L1, PGM5, PHF19, PHGDH, PHLDA1, PHLDA2, PIEZO1, PIEZO2, PIF1, PIK3CG, PIK3R5, PIMREG, PIP4K2A, PKHD1, PKMYT1, PKN3, PLA2G1B, PLA2G4A, PLAT, PLAUR, PLD5, PLEK2, PLEKHG2, PLEKHO1, PLK1,
PLK4, PLOD1, PLS3, PLTP, PLVAP, PMP22, PNLIP, PNLIPRP1, PNLIPRP2, POC1A, PODXL, POGLUT3, POLE2, POLE4, POLQ, POSTN, PPFIBP1, PPIC, PPP1R14A, PPP1R18, PRDM8, PRELP, PRICKLE1, PRIM2, PRKG1,
PRR16, PRRX1, PRRX2, PRSS1, PRSS2, PRSS3, PRSS3P2, PSG1, PSG3, PSG4, PSG6, PSG7, PSG8, PSG9, PTGER2, PTGES, PTGIR, PTGIS, PTGS1, PTGS2, PTPN14, PTPN22, PTPRB, PTPRC, PTTG1,
PTTG2, PTTG3P, PTX3, PXDC1, PXDN, PYGL, PYHIN1, RAB27B, RAB32, RAB34, RACGAP1, RAD18, RAD51, RAD51AP1, RAD54L, RAI14, RALB, RARB, RARG, RASA3, RASEF, RASIP1, RASL12, RASSF2, RASSF3,
RBL1, RBPJL, RBPMS, RCN3, RECK, REG1A, REG1B, REG3G, REST, RFLNB, RFTN1, RGS10, RHBDF1, RHOB, RHOJ, RIN3, RMI2, RNASE1, RNASE6, RND3, RNF24, RPL39L, RRAS, RRM2, RSU1,
RUMY1, RUMY2, RUMY3, RUMY4, RUNX1, RUNX3, S100A10, S100A16, S1PR1, S1PR3, SACK1D, SACS, SAMD9L, SAPCD2, SAR1A, SASH1, SCARA3, SCIMP, SCN9A, SCUBE3, SDC4, SEC23A, SEL1L3, SEMA3C, SEMA7A,
SEPTIN11, SERPINE1, SERPINH1, SFRP1, SFRP5, SGK1, SGO1, SGO2, SH2B3, SH2D4A, SH2D5, SH3BGRL3, SH3BP4, SH3RF3, SHC3, SHCBP1, SHROOM4, SIGLEC10, SIGLEC11, SIGLEC16, SIM2, SIRPA, SKA1, SKA3, SLA,
SLC16A1, SLC16A4, SLC17A9, SLC19A1, SLC1A1, SLC1A3, SLC1A5, SLC20A1, SLC25A43, SLC28A3, SLC2A10, SLC2A14, SLC2A3, SLC31A2, SLC37A2, SLC38A2, SLC38A5, SLC39A5, SLC44A2, SLC4A4, SLC7A11, SLC7A6, SLCO2B1, SLFN11, SLFN12,
SLFN12L, SLFN13, SLIT2, SMAGP, SMC4, SMIM3, SMO, SMOX, SMTN, SMURF2, SNAI1, SNAI2, SNAP23, SNTB1, SOX11, SPARC, SPC24, SPDL1, SPHK1, SPOCD1, SPOCK1, SPRED1, SRGN, SRPX2, SSR3,
ST6GAL2, STAB1, STARD8, STC1, STC2, STIL, STING1, STK17B, STX11, SUGCT, SULF1, SYCN, SYDE1, SYNC, TBX18, TBX2, TBX3, TBXA2R, TCF19, TCF21, TCF7L1, TCIRG1, TEAD2, TEAD3, TEAD4,
TEK, TFF1, TFPI, TGFB1I1, TGFBI, TGFBR2, TGIF1, TGM2, THBS1, THBS2, THY1, TICRR, TIMM17A, TIMP3, TIPE3, TK1, TLR7, TMEM200B, TMEM204, TMEM273, TMEM47, TMEM63A, TMEM98, TMPO, TMSB15A,
TMSB4X, TNC, TNFAIP3, TNFAIP6, TNFRSF10A, TNFRSF10B, TNFRSF10C, TNFRSF10D, TNFRSF11B, TNFRSF12A, TNFRSF1B, TOP2A, TOR4A, TPBG, TPGS2, TPM1, TPM2, TPM4, TPST2, TPX2, TRAM2, TRIM58, TRIP13, TROAP, TRPC4,
TRPV2, TRPV4, TRPV6, TSPO, TTK, TUBA1C, TUBB, TUBB6, TWIST2, TWSG1, TXNRD1, TYRO3, TYROBP, UACA, UBASH3B, UBE2B, UBE2C, UBE2S, UBE2T, UHRF1, ULBP1, ULBP2, ULBP3, UST, VAMP7,
VANGL1, VASN, VCAN, VCL, VEGFC, VEPH1, VGLL3, VIM, VSIG10L2, VSIG4, VSIR, VSTM4, VWF, WDHD1, WDR62, WDR72, WIPF1, WNT5A, WTIP, WWC2, WWTR1, XAF1, XRCC2, XYLT1, YAP1,
YBX3, YPEL4, ZBTB37, ZCCHC24, ZEB2, ZFHX4, ZFPM2, ZNF367, ZNF469, ZNF521, ZNF704, ZWILCH, ZWINT, ZYG11A, ZYX

Gene set: PMC9213768-mmc2.xlsx-Up- And Down-regulated genes-Donor 1
Study: PMC9213768
